Organism: Mus musculus
Source: miEAA, miRTarBase mature

microRNAs (2):
- mmu-miR-370-3p
- mmu-miR-5046

microRNA set: Cyp2j5
